MYOC (Homo sapiens): relations recorded in curated interaction databases

MYOC interacts with A2M (BioGRID/HPRD) [PMID 16289162]; ABCA10 (HPRD) [PMID 16289162]; ACTA2 (BioGRID/HPRD) [PMID 16289162]; ACTB (BioGRID/HPRD) [PMID 16289162]; ACTG1 (BioGRID) [PMID 16289162]; ALDOA (BioGRID/HPRD) [PMID 16289162]; ANXA2 (BioGRID/HPRD) [PMID 16289162]; C1QB (BioGRID/HPRD) [PMID 16289162]; CAP1 (BioGRID/HPRD) [PMID 16289162]; CD81 (BioGRID/HPRD) [PMID 16289162]; CKM (BioGRID/HPRD) [PMID 16289162]; CLIC1 (BioGRID/HPRD) [PMID 16289162]; COL1A2 (BioGRID/HPRD) [PMID 16289162]; COL3A1 (BioGRID/HPRD) [PMID 16289162]; ECE1 (BioGRID/HPRD) [PMID 16289162]; EEF1A1 (BioGRID/HPRD) [PMID 16289162]; ENO1 (BioGRID/HPRD) [PMID 16289162]; FBN1 (BioGRID/HPRD) [PMID 11923248]; FN1 (BioGRID/HPRD) [PMID 11773026]; FTL (BioGRID/HPRD) [PMID 16289162]; FUBP1 (BioGRID) [PMID 16289162]; GAPDH (BioGRID/HPRD) [PMID 16289162]; GGTLC1 (HPRD) [PMID 16289162]; HAGH (BioGRID/HPRD) [PMID 16289162]; HSPA4 (BioGRID) [PMID 16289162].
MYOC interacts with IGLL1 (BioGRID/HPRD) [PMID 16289162]; ITGA7 (BioGRID/HPRD) [PMID 16289162]; KIF23 (BioGRID) [PMID 31586073]; LAMA5 (BioGRID/HPRD) [PMID 16289162]; LGALS3 (BioGRID/HPRD) [PMID 16289162]; MAEA (BioGRID/HPRD) [PMID 16289162]; MYH11 (BioGRID) [PMID 16289162]; MYL2 (IntAct/HPRD) [PMID 11773029]; NOTCH2 (BioGRID/HPRD) [PMID 16289162]; OLFM3 (BioGRID) [PMID 12019210]; OLFML3 (BioGRID/HPRD) [PMID 16289162]; PKLR (HPRD) [PMID 16289162]; PKM (BioGRID) [PMID 16289162]; PSMD10 (BioGRID) [PMID 16289162]; RFC1 (BioGRID/HPRD) [PMID 16289162]; SERPINF1 (BioGRID/HPRD) [PMID 16289162]; SGTA (IntAct/BioGRID) [PMID 32296183]; SPARC (IntAct) [PMID 20926826]; SPARCL1 (IntAct) [PMID 20926826]; TACC3 (HPRD) [PMID 12019210]; TGFBR1 (BioGRID/HPRD) [PMID 16289162]; TIMP1 (BioGRID/HPRD) [PMID 16289162]; TKT (BioGRID/HPRD) [PMID 16289162]; TNFRSF1A (BioGRID/HPRD) [PMID 16289162]; TPM1 (BioGRID) [PMID 16289162].
MYOC interacts with VIM (BioGRID) [PMID 16289162].